GO term: dAMP biosynthetic process
Species: Canis lupus familiaris
Database: Gene Ontology annotations
Description: The chemical reactions and pathways resulting in the formation of dAMP, deoxyadenosine monophosphate (2'-deoxyadenosine 5'-phosphate).
Identifier: GO:0006170
Synonyms: dAMP anabolism; dAMP biosynthesis; dAMP formation; dAMP synthesis
Parent terms: is a purine deoxyribonucleotide biosynthetic process; is a purine deoxyribonucleoside monophosphate biosynthetic process; is a dAMP metabolic process
Child terms with annotated genes: dAMP salvage (1)
Aspect: biological process
Evidence codes: IEA electronic annotation

Genes annotated directly (2):
- DCK (deoxycytidine kinase): involved in, IEA
- TK2 (thymidine kinase 2): involved in, IEA

Further genes annotated to more specific terms (1):
- DGUOK (deoxyguanosine kinase)
